HIF1A (hypoxia inducible factor 1 subunit alpha)
Homo sapiens, ChEA3 tissue library, hematopoietic

Content: genes co-expressed with the factor in samples of this tissue

Co-expressed genes (300):
CDS2, PTBP2, RGPD5, RP11-288H12.3, RP11-572F4.1, PPP1CB, ELK2BP, WDR93, RP11-597G23.1, TCF7L2, CTC-412M14.5, FNIP1, YOD1, TOR1AIP2, RABGEF1, CRYBG2, LDHAP2, NID2, PIGR, MIDEAS, WTAP, C1orf56, APOC1P1, MCTP1, BMP7,
TNFRSF25, RP1-179N16.3, PCK1, MKRN9P, IGSF1, LPP, SKIL, CCDC38, HNRNPH1, NANOGNB, GRIK4, JAK3, CGA, SLC28A2, ARID2, TCF23, RP11-106J23.1, SRSF6, MOGAT3, AL355480.4, CNTNAP5, ANKRD10, VMP1, RBM39, CCDC160,
NFIB, INKA2, RP13-198D9.4, SYP, PSMC1P4, ZNF71, UBA6, MORF4L2, PAN3, PPP6R3, CFTR, RP11-23E10.4, KIAA0040, RAP2C, SLC2A3, AL049794.1, RP11-317G22.2, EIF4BP1, DRAXIN, MKLN1, SAMD5, FAM216B, RGPD6, ANKRD28, CTC-543D15.1,
RP11-234A1.1, CD109, SPDYA, NPFFR1, DNMT3L, CCDC27, FBXO40, RP11-360D2.1, Z97634.3, MBD5, NDE1P2, MED23, NPHP1, HLA-DRA, ZNF843, SPATA21, STK33, IPO5P1, PRELID3A, TSPY14P, DENND4A, RP11-15G8.1, RP11-484L7.1, SLC25A34, ZNF726,
PSMC1P9, FAM171B, KCNK3, PHACTR1, YWHAQP5, MATN2, C9orf72, NLGN4Y, PTGIS, RP11-208P4.1, ZC3HAV1, RP11-360D2.2, ARHGEF4, SS18, RP11-382D8.5, RP11-260N14.1, FBLN7, RP5-966M1.7, KRT15, BCAP31P2, RP11-268I9.1, CIBAR1P2, MAPK13, IQANK1, COG7,
PGA3, PPP3CA, RP11-369J21.13, LDHAL6DP, RP11-617J18.1, FAM3A, TMEM196, LCORL, TTC16, MLXIPL, MACROD2, C1QTNF2, TRMT44, SLC30A2, TBC1D24, CLK1, FER1L4, GRK5, BSND, RP5-961K14.2, AC016712.1, PTK6, TMEM191C, SAA2, TRMT10B,
KCTD19, TAC4, LUZP2, CFI, FBLIM1, LMCD1, TMEM108, TACC1, NOS2P3, OTUD6A, EAF1, FGFR2, FLG2, ZBTB37, PTK2, NBPF2P, OLFM3, RP5-874C20.8, LRRC36, GRK7, MLLT3, CIART, DOCK5, SPTBN1, ZC3H6,
FFAR2, RP11-229P13.2, WNK4, EID2B, DENND2A, MDM4, PTGS2, OPRK1, AC005176.2, MRPL35P3, CTRC, LLNLF-187D8.1, CLDN4, MCM9, TBXA2R, RERG, GNAI3, QTMAN, RP11-139K1.2, GBP6, RP11-631M6.2, RPL21P122, MYH7B, SMU1, SSTR2,
ZNF487, ARHGDIG, RP11-712B9.6, LDAF1, DFFB, TNNT2, SUSD6, PBLD, RIMKLB, C6orf58, DPPA3, FRMPD3, CENPC, RGPD1, NFKB2, PDE4D, SEPTIN4, FTLP10, AKR1D1, MIER1, WDR26, PSMB4, SLC6A4, KLB, HFE,
PRKAA1, ZNF19, CAGE1, ARHGAP8, POPDC1, PRKCH, ARSB, STK33P1, SLC1A2, ERN2, MAS1, PRELP, ZDHHC8BP, TACC2, PROX1, TFAP4, MCOLN3, B3GALT5, RP11-44F14.1, CMKLR2, KLK11, VGLL1, ATOSA, KLF10, HAMP,
ABCB5, ARRDC3, PZP, GABPB1, PAEP, FCSK, NAPG, MCOLN1, RP1-97D16.1, FBXL2, HMGB1P39, DMBT1L1, P2RX5-TAX1BP3, IL6ST, RGPD8, GGT6, AKAP6, MAP3K12, G6PC1, TINAGL1, HTR2A, RP11-483G21.3, CALM2P1, SRGAP2, RICTOR,
RMND5B, CTNNA2, RP11-426L16.10, ZNF382, NECTIN4, DACT3, MAPK1IP1L, DNAJC22, CDC42SE2, XKR4, ARSF, NIPAL1, RP11-123C21.2, SLC29A4, ADAMTS7P4, PRR27, CYP2B7P, IQCN, SH2D3A, PSMD10P2, LONRF2, LDLRAD4, HAP1, S100A16, RP11-75L1.2
